H1R.app
Caenorhabditis elegans, WormBase anatomy annotations

post-embryonic cell of pedigree H1R.app

Identifier: WBbt:0007151
Parent terms: is a post-embryonic cell

Genes expressed here (2):
- lin-42 (PAS domain-containing protein;Period protein homolog lin-42): WBPaper00003729
- lon-3 (Cuticle collagen lon-3): WBPaper00005272
